ENSA
Homo sapiens, miEAA, NPInter mature

microRNAs (81):
- hsa-miR-1-3p
- hsa-miR-103a-2-5p
- hsa-miR-107
- hsa-miR-1183
- hsa-miR-122-3p
- hsa-miR-124-3p
- hsa-miR-1260a
- hsa-miR-1260b
- hsa-miR-1285-3p
- hsa-miR-1302
- hsa-miR-1305
- hsa-miR-1306-3p
- hsa-miR-130b-3p
- hsa-miR-138-2-3p
- hsa-miR-144-3p
- hsa-miR-145-3p
- hsa-miR-147a
- hsa-miR-147b-3p
- hsa-miR-150-3p
- hsa-miR-182-3p
- hsa-miR-18b-3p
- hsa-miR-206
- hsa-miR-20b-3p
- hsa-miR-2116-3p
- hsa-miR-26a-1-3p
- hsa-miR-28-3p
- hsa-miR-3139
- hsa-miR-3145-3p
- hsa-miR-3148
- hsa-miR-3157-5p
- hsa-miR-3158-3p
- hsa-miR-3190-5p
- hsa-miR-326
- hsa-miR-330-3p
- hsa-miR-335-3p
- hsa-miR-33a-3p
- hsa-miR-342-3p
- hsa-miR-361-3p
- hsa-miR-377-3p
- hsa-miR-378a-3p
- hsa-miR-378b
- hsa-miR-378c
- hsa-miR-409-3p
- hsa-miR-422a
- hsa-miR-4261
- hsa-miR-4270
- hsa-miR-4277
- hsa-miR-4283
- hsa-miR-4298
- hsa-miR-4307
- hsa-miR-4310
- hsa-miR-4320
- hsa-miR-452-3p
- hsa-miR-483-3p
- hsa-miR-493-5p
- hsa-miR-494-3p
- hsa-miR-495-3p
- hsa-miR-504-5p
- hsa-miR-506-3p
- hsa-miR-515-3p
- hsa-miR-519e-3p
- hsa-miR-532-3p
- hsa-miR-541-3p
- hsa-miR-548m
- hsa-miR-570-3p
- hsa-miR-574-3p
- hsa-miR-589-3p
- hsa-miR-613
- hsa-miR-615-3p
- hsa-miR-616-3p
- hsa-miR-619-3p
- hsa-miR-629-3p
- hsa-miR-664a-3p
- hsa-miR-7-1-3p
- hsa-miR-7-2-3p
- hsa-miR-708-3p
- hsa-miR-766-3p
- hsa-miR-875-3p
- hsa-miR-876-3p
- hsa-miR-877-3p
- hsa-miR-890
